THAP8 (Homo sapiens): relations recorded in MSigDB transcription factor motif sets

THAP8 has its expression controlled by E2F1; E2F4; RB1; TFDP1; TFDP2.